deoxyinosine catabolic process
Xenopus tropicalis, Gene Ontology annotations

The chemical reactions and pathways resulting in the breakdown of deoxyinosine, hypoxanthine deoxyriboside.

Identifier: GO:0006149
Synonyms: deoxyinosine breakdown; deoxyinosine catabolism; deoxyinosine degradation
Parent terms: is a deoxyinosine metabolic process; is a 2'-deoxyribonucleoside catabolic process; is a purine deoxyribonucleoside catabolic process
Aspect: biological process
Evidence codes: IBA biological aspect of ancestor

Genes annotated directly (1):
- pnp (purine nucleoside phosphorylase): involved in, IBA
